ITPRIPL2
Homo sapiens, miEAA, NPInter mature

microRNAs (38):
hsa-miR-1303, hsa-miR-93-3p, hsa-miR-520g-3p, hsa-miR-519b-3p, hsa-miR-3133, hsa-miR-30c-2-3p, hsa-miR-19a-3p, hsa-miR-106a-3p, hsa-miR-516a-3p, hsa-miR-548p, hsa-miR-130a-3p, hsa-miR-1224-3p, hsa-miR-454-3p, hsa-miR-20a-3p, hsa-miR-342-3p, hsa-miR-1265, hsa-miR-130b-3p, hsa-miR-4261, hsa-miR-520h, hsa-miR-519d-3p, hsa-miR-559, hsa-miR-17-3p, hsa-miR-20b-3p, hsa-miR-143-3p, hsa-miR-106b-3p,
hsa-miR-615-3p, hsa-miR-3666, hsa-miR-301b-3p, hsa-miR-526b-3p, hsa-miR-301a-3p, hsa-miR-3121-3p, hsa-miR-4295, hsa-miR-19b-1-5p, hsa-miR-3169, hsa-miR-516b-3p, hsa-miR-519c-3p, hsa-miR-519a-3p, hsa-miR-30c-1-3p
